Organism: Homo sapiens
Source: Gene Ontology annotations
Aspect: biological process
Evidence codes: IBA biological aspect of ancestor; IDA direct assay; IEA electronic annotation

Genes annotated directly (2):
- SLC25A10 (solute carrier family 25 member 10): involved in, IBA
- SLC13A5 (solute carrier family 13 member 5): involved in, IDA PMID:26324167; IBA; IEA

Further genes annotated to more specific terms (1):
UCP2

GO term: oxaloacetate transport
The directed movement of oxaloacetate, the anion of oxobutanedioic acid, into, out of or within a cell, or between cells, by means of some agent such as a transporter or pore.
Identifier: GO:0015729
Parent terms: is a C4-dicarboxylate transport
Child terms with annotated genes: oxaloacetate(2-) transmembrane transport (2)
